GO term: phospholipid catabolic process
Species: Sus scrofa
Database: Gene Ontology annotations
Description: The chemical reactions and pathways resulting in the breakdown of phospholipids, any lipid containing phosphoric acid as a mono- or diester.
Identifier: GO:0009395
Synonyms: phospholipid breakdown; phospholipid catabolism; phospholipid degradation
Parent terms: is a phospholipid metabolic process; is a lipid catabolic process; is a organophosphate catabolic process
Child terms with annotated genes: sphingomyelin catabolic process (7); farnesyl diphosphate catabolic process (1); glycerophospholipid catabolic process (20); geranylgeranyl diphosphate catabolic process (1)
Aspect: biological process
Evidence codes: IBA biological aspect of ancestor; IDA direct assay; IEA electronic annotation

Genes annotated directly (5):
- ANGPTL3 (angiopoietin like 3): involved in, IBA; IEA
- PLD1 (phospholipase D1): involved in, IBA
- PLD2 (phospholipase D2): involved in, IBA
- PLPP1 (phospholipid phosphatase 1): involved in, IDA PMID:1334090
- PNLIPRP2 (pancreatic lipase related protein 2): involved in, IBA

Genes annotated directly: involved in, IEA (9):
ABHD12 ABHD6 PLA2G4A PLA2G4B PLA2G4D PLA2G4E PLA2G4F PLCG1 PLCG2

Further genes annotated to more specific terms (23):
SMPD2, PLA2G6, ABHD16B, PNPLA8, PRDX6, SYNJ1, GDPD3, SMPD5, ASAH1, SMPDL3B, PLA2G15, SMPD1, PNPLA7, ABHD12B, PLA2G5, SMPD3, GDPD1, SMPDL3A, GPCPD1, PLPP6, PLA2G10, ENPP2, ABHD16A
